negative regulation of T cell activation via T cell receptor contact with antigen bound to MHC molecule on antigen presenting cell
Mus musculus, Gene Ontology annotations

Any process that stops, prevents or reduces the frequency, rate or extent of T cell activation via T cell receptor contact with antigen bound to MHC molecule on antigen presenting cell.

Identifier: GO:2001189
Synonyms: negative regulation of T lymphocyte activation via T cell receptor contact with antigen bound to MHC molecule on antigen presenting cell; negative regulation of T-cell activation via T cell receptor contact with antigen bound to MHC molecule on antigen presenting cell; negative regulation of T-lymphocyte activation via T cell receptor contact with antigen bound to MHC molecule on antigen presenting cell
Parent terms: is a negative regulation of immune effector process; is a negative regulation of immune response; is a negative regulation of T cell activation; is a regulation of T cell activation via T cell receptor contact with antigen bound to MHC molecule on antigen presenting cell
Regulates: negatively regulates T cell activation via T cell receptor contact with antigen bound to MHC molecule on antigen presenting cell
Aspect: biological process
Evidence codes: IEA electronic annotation; IMP mutant phenotype; ISO sequence orthology

Genes annotated directly (2):
- Havcr2 (hepatitis A virus cellular receptor 2): involved in, IEA; ISO
- Lgals3 (lectin, galactose binding, soluble 3): involved in, IMP PMID:19706535
